Transcription factor: DMRTA2 (DMRT like family A2)
Species: Homo sapiens
Database: ChEA3 tissue library, brain
Content: genes co-expressed with the factor in samples of this tissue

Co-expressed genes (300):
LDHC, RP4-742C19.12, LRRC74A, UBR1, SYNE2, SPCS2P3, LHX2, TPR, RP11-52B19.1, FOXG1, MRPL45P1, KLHL12, TFAP2C, ZNF99, CDK5RAP2, RPN2, RP11-357G3.2, OR1L6, COX6B1P3, RP4-800G7.1, TAS1R3, CIAPIN1, NEUROG2, EMX2, HEY1,
SLCO5A1, BCL11A, ZNF652, MPPED2, PHIP, CTC-412M14.5, EMX1, NR2E1, UGT2A1, NUP50, RPL9P30, ZBTB10, MIR1915HG, MARCKSL1P2, HK2, SAMD8, FEZF2, SOX9, TRAPPC3L, RP11-281B1.2, HES1, RSRC2, GSG1, RPL9P32, TOB1,
CREB5, IYD, ALPK1, ARRDC3, PTBP2, NXNL2, STX8P1, BNIP3L, PARP15, CTCFL, SPCS2, C1GALT1C1L, ZNF507, FBXO45, CABP4, AMD1P4, KAT6B, TIPIN, FCN1, HMGB1, GAN, REXO1L1P, CLNK, HMGN2P7, FBXL7,
RP11-30B1.1, CDON, ITGA2, NECTIN4, ARX, CNTLN, CASP2, ADAMTS9, TCF4, RP11-34P13.15, THUMPD1, TEX35, RP11-153M7.3, CFAP69, H3-3B, SMAD2, LRRC37A2, VNN3P, GLI3, HMGN1P10, NFIA, AL049794.1, ADH4, TRIM35, RP11-646I6.3,
RP11-749H20.3, PDK1, DMRT3, AGO1, GSDMA, NBPF9, HSP90AA1, ANP32E, AICDA, WTAP, RP11-351O1.4, FAT4, TMEM154, PTGR3, IGSF9, RP11-673C5.1, ADAMTS6, PPP6R3, PINLYP, NFRKB, RP11-849H4.2, RBPJ, HTN1, ID4, TRIM73,
CTD-2007H13.1, EOMES, CLEC17A, IKZF3, CRYGD, ZC3H11D, RP11-809N15.3, KCNE4, KCNJ14, AC006042.8, LINC02898, USP21, GPR156, CTRC, RPL30P3, CRYGFP, PABPC1P11, KLRD1, ZNF292, LLNLR-285B5.1, FBXO48, HMGA2, GTF2IP7, HMGXB4, ZDHHC13,
C4BPB, KMT2E, ZNF665, CKS2, FAM157A, AKAP13, XDH, AP002962.1, SPN, DACH1, IST1, ARID2, CNOT2, GUSBP3, CTD-2554C21.2, CA6, RP1-217P22.2, STON2, FYCO1, TMEM236, SLC22A25, GCSAML, ZNF154, CRACR2A, RHOXF2,
FAM228B, RPS3AP30, FOXRED1, RANBP17, SOX11, FNDC7, OCLN, RDH16, NUGGC, KCNA7, INHBB, NIPAL1, TRIM59, ZNF626, RP11-206L10.2, CNGB1, NFIB, XKR5, QRICH1, HNRNPH1, SLC5A1, INSL6, TECRL, OLA1P3, ATP8B3,
CHD9, BNIP3P33, ATAD5, EML4, KCNK6, PCDHA4, FANCB, AP1S3, RP11-307A17.2, GLYATL1, IL21R, DUSP10, SPATA6L, NBPF20, SUCLG2P4, C4orf36, USHBP1, MID1, KIR3DX1, SRGAP2B, ZNF532, TLK1, RP11-259P15.4, CASP14, OSTCP8,
NBPF26, TMPRSS11B, CPLX4, CYSLTR2, AC066615.1, NUSAP1, ATP5F1AP10, TMEM78, MUC21, MRPS23, SLFN12L, APPBP2, CFAP107, TBX19, CRX, TPH2, GCNT3, AC021876.4, LEF1, ZNF486, GABPB2, GTSF1, ADNP, SLC22A11, HTR1D,
ANKRD44, RP1-76C18.1, NOTCH2, PTPN22, KLHL28, PUM1, ZNF517, FYB1, GGT6, TSBP1, HMGN5, GALR1, DNAH5, CEP162, ANKLE1, AC010287.1, KIF14, TIGD1, NCMAP, CLK1, ETNK1, GPR137C, C1orf56, G2E3, PRRG4,
GPR4, EFCAB3, ZNF543, ACSM2A, SULT1E1, MGAT4EP, ARK2N, RP11-453N18.1, SLC25A16, TP53, RPS23P10, BCL11B, CXADR, PLIN5, CTC-539A10.7, MRPS17P1, SREK1, ZNF471, MMS22L, ZBTB43, WDR64, ASAP2, RP11-169L17.3, MIDEAS, TCF23
